Organism: Mus musculus
Source: MSigDB 2026.2.Mm, Mammalian Phenotype Ontology

Members (12):
Adamtsl2, Ank3, Errfi1, Gpr4, Hgsnat, Hoxa5, Nkx2-1, Nkx2-9, Pam, Robo1, Sftpc, Thbs1

Gene set: MP_ABNORMAL_BRONCHUS_EPITHELIUM_MORPHOLOGY
any structural anomaly of the epithelial layer of the bronchi
Exact source: MP:0010943
